Organism: Candida albicans SC5314
Source: Gene Ontology annotations
Aspect: biological process
Evidence codes: IBA biological aspect of ancestor

Genes annotated directly (2):
- ATG5: involved in, IBA
- CAALFM_CR03220CA (cysteine protease): involved in, IBA

GO term: aggrephagy
The selective degradation of protein aggregates by macroautophagy.
Identifier: GO:0035973
Parent terms: is a macroautophagy
